# OPM2-haematopoietic and lymphoid tissue

Organism: Homo sapiens
Source: Enrichr library Achilles fitness
Set type: genes whose shRNA knockdown changes the fitness of a cancer cell line more than in other lines
Resource: http://www.broadinstitute.org/achilles

Fitness increased (243):
ABO, ABRAXAS1, ADORA2A-AS1, AGAP3, AGO4, AHCTF1, AKR1B10, ALDH3B1, ANKRD20A9P, ANXA7, AP1S3, AP3M1, AP5B1, ARGFX, ARHGAP39, ARHGEF25, ARHGEF39, ARL16, ARSD, ATAD3C, ATP2B1, ATP5MF-PTCD1, BCCIP, BEND2, BOLA3-DT,
BTN2A3P, C1orf167, C2orf15, C4BPB, C6orf132, CA5B, CAMKK2, CARS1, CCDC198, CCT6A, CD109, CDC5L, CEACAM22P, CHAF1A, CHRNA5, COA8, COPA, COQ10B, CRCP, CRX, CYP20A1, CYP27C1, DARS1, DCAF16, DDX46,
DDX51, DGKE, DHRS4, DHRS4L2, DHX33, DMC1, DNAJB13, DTWD2, DUX4, DUX4L2, DUX4L3, DUX4L5, DUX4L6, DUX4L8, DUX4L9, ECE1, EFNB2, EGFEM1P, EIF2S2, ELAVL1, ELMOD1, ENAM, EPCIP, ERLIN2, ETNK1,
FAM177A1, FAM20A, FOXL1, FXN, FZD8, GAREM2, GCLM, GNB4, GNS, GPN3, GTF2H2, GTF2H2B, GTF2H2C, GTF2H2C_2, GTF2H5, HACD3, HCCS, HEXD-IT1, HIPK4, HMGN1, HOXD13, HSCB, INE2, IPO9, IQCC,
JAG2, KCMF1, KLHL27, KNG1, KRR1, L1TD1, LIN28A, LINC00102, LLPH, LOC100129518, LOC100131257, LOC100294362, LOC100506499, LOC100507079, LOC256880, LOC283299, LOC285819, LOC389834, LOC440300, LOC440700, LOC440704, LOC652119, LOC729732, LPAR2, LSM3,
MCMDC2, MCOLN2, MECR, MICOS10, MRI1, MSMO1, MYO1A, NAA10, NAA15, NAA16, NACA2, NAIP, NDUFAB1, NSL1, NTRK3, NXF1, OAZ1, OIP5, ORAI2, PABIR3, PAFAH1B1, PARVA, PAX8, PCSK9, PDE6A,
PDP2, PHACTR4, PHAX, PHC3, PLA2R1, PLPPR1, PNPT1, POLE, POLR2E, POMC, PPM1B, PPP1R12A, PPP2R2D, PQBP1, PRR11, PRXL2A, PSMB3, PSMD7, PTCD1, PTPN14, PXMP4, QPRT, RAB27A, RAB29, RAB3B,
RBBP5, RBM26-AS1, RBM8A, RFPL1S, RNF40, RPS3A, RRM2, RTL10, RUBCN, RUNDC1, SCARF1, SCGB1A1, SCIN, SEPTIN14, SF3A2, SF3B3, SF3B4, SGSM1, SLC14A1, SLC25A13, SLC30A8, SMC1A, SPN, SPOCK3, SRBD1,
SRSF1, SRSF10, SSTR1, STON2, TCL1A, TCTN1, TFRC, TIGAR, TIPE1, TIPE3, TNFRSF9, TNK2, TRAF3IP2, TRMT9B, TRUB2, TSIX, TTPA, TUBGCP4, TUSC3, UBE2I, UBE2L3, UTP14C, UTP23, WBP11, WDR82,
XIST, YARS2, YME1L1, ZBTB8A, ZC3H18, ZFP14, ZFP90, ZG16, ZHX3, ZNF136, ZNF137P, ZNF204P, ZNF44, ZNF440, ZNF561, ZNF738, ZNF780B, ZNF829

Fitness decreased (159):
STX19 SRPRB PARP8 SLC25A27 PCDH15 IMPG2 LUC7L HNRNPH2 PDIK1L LGI1 ZNF211 GABRB3 PLSCR3 DNAI1 ZNF566 IFT54 SRPRA TMEM94 SPINK1 RAD17 EPHB1 ADK CYP26B1 HSDL2 OR1N2
DCP1A ELAVL2 ZNF234 BCAP29 FGF13 GRIN2B SLC25A12 EDAR INSM2 MS4A8 SMPDL3A PDCD1 RLF RNASE6 TGIF2 CLCA1 MAP3K8 DNASE2B ZIM2 TPK1 RBM15 DSG1 ZMYND11 NELFE ADGRE5
TMEM234 CDA TAP2 TSC22D3 BRWD1 EFCAB11 GDPD2 FBLN1 PDE4DIP HCN1 RABEP1 YWHAQ CBFA2T3 RYR2 GNE CAB39 PRDX6 DMRT3 ATCAY GPR83 UBQLN4 OR2G2 KDM3B LIMD1 GUCY1A2
PPP4R1 TMEM256-PLSCR3 MT3 MMP19 IRF4 STK17B HAAO PARP10 ABCB5 SLC25A40 LMO7 OR51V1 ONECUT1 MGP ATP5PB AMY2B ADAR MXD4 ZNF568 MED30 WFDC10B STARD8 GALNT7 PLA2G6 ZNF579
OSR1 UGP2 CST11 KMT2C STK17A NIN ADAMTSL4 FN3K DDX19B DGCR2 PRDM1 ARF5 RIMS3 MMP13 CLCA2 IL21 SLK GCLC CPA6 MEST CCL25 SLC2A1 FBXW7 RAB19 PPP1R3F
ADPGK SRRT EOMES AFF1 IKZF2 FAM131B OGFR YWHAB STRN4 DNAJC7 AIRE PNLIPRP1 MMP28 NLRP3 MXI1 POLR2B TCERG1L ECH1 TCF3 IQGAP2 CES1 CLCA4 ZNF560 PHLPP1 TAF11
KCNH3 DRG2 DNM1P46 PTEN PSIP1 CYP51A1 CLSTN2 GTF2A1L RPL36A-HNRNPH2
